Therapeutic Target Database, clinical trial target

Drugs by highest clinical status
Phase 2: FR-146687 (inhibitor)
Discontinued in Phase 2: MK-386 (inhibitor)
Discontinued in Phase 1: AS-601811 (inhibitor)
Terminated: Bexlosteride (inhibitor)
Investigative: 1,2,5,6-tetrahydro pyrido[1,2-a]quinolin-3-one (inhibitor); 1-Methyl-5-phenyl-piperidin-2-one (inhibitor); 4-Methyl-5,6-dihydro-pyrido[1,2-a]quinolin-3-one (inhibitor); 3,4,5,6-Tetrahydrobenzo[c]quinolizin-3-(4aH)-one (inhibitor); 1-Methyl-5-(4-phenylazo-phenyl)-piperidin-2-one (inhibitor); 5-(4-Chloro-phenyl)-1-methyl-piperidine-2-thione (inhibitor); 5-(4-Chloro-phenyl)-1-methyl-piperidin-2-one (inhibitor); LY-266111 (inhibitor); 4-[4-benzyloxy)benzoyl]benzoic acid (inhibitor); 4-[4-(benzhydryloxy)benzoyl]benzoic acid (inhibitor); (3-methyl-4-(4-phenoxybenzoyl)phenyl)acetic acid (inhibitor); (3-fluoro-4-(4-phenoxybenzoyl)phenyl)acetic acid (inhibitor); {4-[4-(4-bromophenoxy)benzoyl]phenyl}acetic acid (inhibitor); (E)-3-(4-(4-phenoxybenzoyl)phenyl)acrylic acid (inhibitor); 4,4'-dihydroxyoctafluoroazobenzene (inhibitor); 4-(4-phenoxybenzoyl)benzoic acid (inhibitor); GP515 (inhibitor); 2,3,5,6-Tetrafluoro-4-pentafluorophenylazo-phenol (inhibitor)

Function: Converts testosterone into 5-alpha-dihydrotestosterone and progesterone or corticosterone into their corresponding 5- alpha-3-oxosteroids. It plays a central role in sexual differentiation and androgen physiology.
EC number: EC 1.3.1.22
Class: CH-CH donor oxidoreductase
Synonyms: SRD5A1; SR type 1; 5-alpha reductase 1
Gene: SRD5A1
Target: Steroid 5-alpha-reductase 1 (SRD5A1)
